Gene list: Homeostasis model assessment of insulin resistance (interaction)
Species: Homo sapiens
Database: Harmonizome dataset GWAS Catalog SNP-Phenotype Associations
Link: https://www.ebi.ac.uk/gwas/search?query=Homeostasis model assessment of insulin resistance (interaction)
Set type: phenotype
Association: gene-phenotype associations by manual GWAS curation
Measurement: genetic association by data aggregation from genome-wide association and other genetic association studies

Genes (8):
LOC101928448, SPAG16, LOC101929701, SLC22A23, ARHGEF7, CLSTN2, SMIM2-AS1, ANKH
